GOCC_NUCLEAR_CHROMOSOME
Mus musculus, MSigDB 2026.2.Mm, GO cellular component

nuclear chromosome

Exact source: GO:0000228

Members (275):
4930447C04Rik, Actl6a, Actr5, Actr6, Actr8, Add3, Ago3, Anp32e, Arid4a, Arid4b, Atf6b, Atrx, Baz1a, Baz1b, Bcas2, Birc5, Blm, Brca1, Brca2, Brd4, Brd8, Brms1, Brms1l, Carm1, Ccnb1ip1,
Cdc45, Cdc5l, Cdc5lrt8, Cdc5lrt9, Cdx2, Cfdp1, Chd1, Chek1, Chmp1a, Clock, Cpsf6, Csnk2a1, Dhx9, Dmap1, Dmc1, Dnmt3l, E2f1, E2f6, Eme1, Eme2, Ep400, Ercc5, Etaa1, Exosc9, Fignl1,
Fkbp6, Gins1, Gins2, Gins3, Gins4, Gm14525, Gm1993, Gm2012, Gm2030, Gm20820, Gm20824, Gm20890, Gm20911, Gm21095, Gm21117, Gm21294, Gm21858, Gm21996, Gm28102, Gm28510, Gm28919, Gm28961, Gm29276, Gm29554, Gm29866,
Gm4297, Gm5934, Gm6121, Gon4l, H1f6, H2ax, H3f3c, H3f4, Hcfc1, Hdac1, Hdac2, Helb, Hltf, Hmg20b, Hmga2, Hnrnpu, Hormad1, Hormad2, Hspa2, Hus1, Hus1b, Iho1, Ik, Incenp, Ing1,
Ing2, Ing3, Ino80, Ino80b, Ino80c, Ino80d, Ino80e, Kash5, Kat5, Kifap3, Kmt2e, Lig3, Lrif1, Lrpprc, Lrwd1, Macroh2a1, Macroh2a2, Mcm10, Mcm2, Mcm3, Mcm4, Mcm5, Mcm6, Mcm7, Mcrs1,
Mei4, Mlh1, Mlh3, Mms22l, Morf4l1, Mre11a, Msh4, Msh5, Mus81, Ncapd2, Ncapd3, Ncapg, Ncapg2, Ncaph, Ncaph2, Nek2, Nfrkb, Nifk, Nol6, Nufip1, Ogt, Orc1, Orc2, Orc3, Orc4,
Orc5, Orc6, P3h4, Parp1, Pcna, Phf12, Pinx1, Plk1, Plrg1, Pola1, Pola2, Polb, Pold1, Pold2, Pold3, Pold4, Pole, Pole2, Pole3, Pole4, Prim1, Prim2, Prpf19, Psmc3ip, Rad1,
Rad21, Rad21l, Rad50, Rad51, Rad51c, Rad9a, Rad9b, Rbbp4, Rbbp7, Rcc1, Rec8, Rev1, Rnf212, Rnf212b, Rpa1, Rpa2, Rpa3, Rrs1, Rsph1, Ruvbl1, Ruvbl2, Sap130, Sap30, Sap30l, Setd5,
Setx, Sfr1, Shoc1, Sin3a, Sin3b, Sinhcaf, Sirt7, Slc5a8, Slx, Slx1b, Slx4, Smarca4, Smarca5, Smarcad1, Smarcal1, Smarcb1, Smc1a, Smc1b, Smc2, Smc3, Smc4, Smchd1, Spidr, Spo11, Srcap,
Srsf2, Stag3, Suds3, Sun2, Swi5, Syce1, Syce1l, Syce2, Syce3, Sycp1, Sycp2, Sycp2l, Sycp3, Syn1, Tardbp, Tet1, Tex11, Tex12, Tfpt, Timeless, Tipin, Tonsl, Top1, Top2a, Topbp1,
Trex1, Trim24, Trrap, Ttn, Tubg1, Uchl5, Vps72, Wapl, Wdhd1, Xlr, Xlr3a, Xlr3b, Xlr3c, Xlr4a, Xlr4b, Xlr5a, Xlr5b, Xlr5c, Xpa, Xrcc3, Yy1, Zbtb32, Zmiz2, Znhit1, Zranb3
